Phenotype: resistance to chemicals: increased (lanthanum(3+))
Species: Saccharomyces cerevisiae S288C
Database: Saccharomyces Genome Database phenotype annotations
Parent terms: is a resistance to chemicals: increased

Genes whose perturbation gives this phenotype (56):
- ACB1 (long-chain fatty acid transporter ACB1): null, homozygous diploid, systematic mutation set PMID:36188298
- AEP2 (Aep2p): null, homozygous diploid, systematic mutation set PMID:36188298
- ALG8 (dolichyl-P-Glc:Glc1Man(9)GlcNAc(2)-PP-dolichol alpha-1,3-glucosyltransferase): null, homozygous diploid, systematic mutation set PMID:36188298
- APL4 (AP-1 complex subunit gamma): null, homozygous diploid, systematic mutation set PMID:36188298
- APL6 (AP-3 complex subunit beta): null, homozygous diploid, systematic mutation set PMID:36188298
- APM3 (Apm3p): null, homozygous diploid, systematic mutation set PMID:36188298
- APS1 (Aps1p): null, homozygous diploid, systematic mutation set PMID:36188298
- APS3 (Aps3p): null, homozygous diploid, systematic mutation set PMID:36188298
- ARO3 (3-deoxy-7-phosphoheptulonate synthase ARO3): null, homozygous diploid, systematic mutation set PMID:36188298
- ARP1 (actin-related protein 1): null, homozygous diploid, systematic mutation set PMID:36188298
- CBP3 (Cbp3p): null, homozygous diploid, systematic mutation set PMID:36188298
- CCW12 (Ccw12p): null, homozygous diploid, systematic mutation set PMID:36188298
- CDC73 (Cdc73p): null, homozygous diploid, systematic mutation set PMID:36188298
- COA1 (Coa1p): null, homozygous diploid, systematic mutation set PMID:36188298
- COQ6 (putative N,N-dimethylaniline monooxygenase COQ6): null, homozygous diploid, systematic mutation set PMID:36188298
- ERD1 (Erd1p): null, homozygous diploid, systematic mutation set PMID:36188298
- GCN20 (putative AAA family ATPase GCN20): null, homozygous diploid, systematic mutation set PMID:36188298
- GEP3 (Gep3p): null, homozygous diploid, systematic mutation set PMID:36188298
- GLY1 (threonine aldolase GLY1): null, homozygous diploid, systematic mutation set PMID:36188298
- GRE3 (trifunctional aldehyde reductase/xylose reductase/glucose 1-dehydrogenase (NADP(+))): null, homozygous diploid, systematic mutation set PMID:36188298
- GTF1 (glutamyl-tRNA(Gln) amidotransferase subunit F): null, homozygous diploid, systematic mutation set PMID:36188298
- LEM3 (Lem3p): null, homozygous diploid, systematic mutation set PMID:36188298
- LSM1 (Lsm1p): null, homozygous diploid, systematic mutation set PMID:36188298
- MAD1 (coiled-coil domain-containing protein MAD1): null, homozygous diploid, systematic mutation set PMID:36188298
- MAK31 (Mak31p): null, homozygous diploid, systematic mutation set PMID:36188298
- MKC7 (aspartyl protease): null, homozygous diploid, systematic mutation set PMID:36188298
- MLG1 (putative acyltransferase): null, homozygous diploid, systematic mutation set PMID:36188298
- MRP2 (mitochondrial 37S ribosomal protein uS14m MRP2): null, homozygous diploid, systematic mutation set PMID:36188298
- MRPL13 (mitochondrial 54S ribosomal protein mL50 MRPL13): null, homozygous diploid, systematic mutation set PMID:36188298
- MRPL16 (mitochondrial 54S ribosomal protein uL16m MRPL16): null, homozygous diploid, systematic mutation set PMID:36188298
- MRPL7 (mitochondrial 54S ribosomal protein uL5m MRPL7): null, homozygous diploid, systematic mutation set PMID:36188298
- MRX1 (Mrx1p): null, homozygous diploid, systematic mutation set PMID:36188298
- NIP100 (Nip100p): null, homozygous diploid, systematic mutation set PMID:36188298
- PCI8 (Pci8p): null, homozygous diploid, systematic mutation set PMID:36188298
- PCL6 (Pcl6p): null, homozygous diploid, systematic mutation set PMID:36188298
- PDR5 (ATP-binding cassette multidrug transporter PDR5): null, homozygous diploid, systematic mutation set PMID:36188298
- PHO86 (Pho86p): null, homozygous diploid, systematic mutation set PMID:36188298
- PHO90 (SPX domain-containing inorganic phosphate transporter): null, homozygous diploid, systematic mutation set PMID:36188298
- PMP3 (Pmp3p): null, homozygous diploid, systematic mutation set PMID:36188298
- PTC3 (type 2C protein phosphatase PTC3): null, homozygous diploid, systematic mutation set PMID:36188298
- QCR9 (ubiquinol--cytochrome-c reductase subunit 9): null, homozygous diploid, systematic mutation set PMID:36188298
- RGD1 (GTPase-activating protein RGD1): null, homozygous diploid, systematic mutation set PMID:36188298
- RSM18 (mitochondrial 37S ribosomal protein bS18m RSM18): null, homozygous diploid, systematic mutation set PMID:36188298
- RSM19 (mitochondrial 37S ribosomal protein uS19m RSM19): null, homozygous diploid, systematic mutation set PMID:36188298
- RSM25 (mitochondrial 37S ribosomal protein mS23 RSM25): null, homozygous diploid, systematic mutation set PMID:36188298
- SDC1 (Sdc1p): null, homozygous diploid, systematic mutation set PMID:36188298
- TRS65 (Trs65p): null, homozygous diploid, systematic mutation set PMID:36188298
- ULS1 (translocase ULS1): null, homozygous diploid, systematic mutation set PMID:36188298
- VAM7 (Vam7p): null, homozygous diploid, systematic mutation set PMID:36188298
- VPH1 (H(+)-transporting V0 sector ATPase subunit a): null, homozygous diploid, systematic mutation set PMID:36188298
- YBR027C (uncharacterized protein): null, homozygous diploid, systematic mutation set PMID:36188298
- YCK2 (serine/threonine protein kinase YCK2): null, homozygous diploid, systematic mutation set PMID:36188298
- YDR521W: null, homozygous diploid, systematic mutation set PMID:36188298
- YJL022W: null, homozygous diploid, systematic mutation set PMID:36188298
- YKL136W: null, homozygous diploid, systematic mutation set PMID:36188298
- YLR171W: null, homozygous diploid, systematic mutation set PMID:36188298
